Set: MICAL1
Species: Homo sapiens
Database: Enrichr library BioPlex 2017
Set type: proteins that physically interact with the named protein or belong to its complex
Resource: http://bioplex.hms.harvard.edu/

Genes (10):
- ARHGAP26 (Rho GTPase activating protein 26)
- CASS4 (Cas scaffold protein family member 4)
- GJB7 (gap junction protein beta 7)
- IL36R (interleukin 36 receptor)
- NCSTN (nicastrin)
- SERHL2 (serine hydrolase like 2)
- SLC25A41 (solute carrier family 25 member 41)
- TAS2R7 (taste 2 receptor member 7)
- USH1G (USH1 protein network component sans)
- ZNF517 (zinc finger protein 517)
